# autophagy of mitochondrion (GO:0000422)

Organism: Caenorhabditis elegans
Source: WormEnrichr library GO Biological Process GeneRIF Predicted zscore
Set type: genes predicted for the term from their co-expression with genes already linked to it

Genes (200):
vha-16, W06H8.6, vha-9, gob-1, bam-2, fdgt-1, C18D11.1, nep-26, F40A3.6, ifb-2, tpa-1, kin-2, F21D12.3, lec-3, cor-1, dnbp-1, sek-1, F37A8.5, sfxn-5, nssp-70, ppm-2, hsp-25, T12A7.2, hex-2, arc-1,
iff-2, egl-8, rpl-23A.1, F45D3.2, unc-43, egal-1, mmad-1, ncx-2, F49E2.2, deb-1, F38B2.4, set-30, mak-2, sem-4, unc-9, inx-13, klu-1, kin-1, nep-11, rpl-11.2, vha-17, tax-6, pdfr-1, ras-2, sup-37,
nhr-40, tni-4, ras-1, atgp-1, F32B5.7, F43B10.1, T13H5.1, let-60, mvk-1, efn-2, adah-1, nhr-88, kcc-2, cex-2, inx-1, cah-4, saeg-1, cri-3, F32B5.6, snf-3, C15H9.9, gpd-2, snf-11, gyg-1, unc-1,
Y15E3A.4, vha-12, ZC190.4, C02B10.3, rfip-1, frm-3, pyp-1, mef-2, kvs-5, unc-103, cah-3, fbxl-1, R07E3.1, pes-4, rskn-2, DH11.5, pde-4, ncs-2, ldh-1, rei-2, soc-2, mup-2, gei-15, unc-108, unc-96,
vha-20, aldo-1, unc-36, zyx-1, mlc-1, nrfl-1, kgb-1, rsbp-1, F44B9.2, pat-4, unc-83, hlh-11, vha-13, C24A3.2, ztf-27, nhr-19, arrd-25, egl-44, nep-21, K03A11.5, his-71, vha-14, lin-1, abts-3, cnb-1,
rpy-1, dmsr-1, nkb-3, tom-1, ucr-2.2, ceh-18, ndrr-2, cpna-5, sir-2.2, T19C3.4, asg-2, Y44A6D.3, sup-1, sup-12, F07H5.4, Y22D7AL.10, K11H12.7, fbxl-4, tmem-184, ampd-1, C26D10.6, pan-1, T01E8.1, K05F1.6, faxc-2,
got-1.2, egl-13, F33G12.6, asd-2, F49C12.12, unc-49, ucr-2.1, rcan-1, H10E21.5, cdk-14, vha-1, ifbp-1, C17H11.6, slc-25A10, dyc-1, klp-4, nhr-45, nfki-1, unc-13, pitp-1, apm-1, M163.1, aat-5, gas-1, daf-16,
gpcp-1, Y43E12A.2, T10B10.4, lron-3, jph-1, nhr-14, kin-29, sdha-1, acy-3, nhr-1, spv-1, Y82E9BR.14, hlh-30, inx-5, F57A8.1, T28D6.4, ptl-1, lim-9, somi-1, nac-3, clip-1, camt-1, F09E5.3, let-756, asb-2
